Factor: Nfia (nuclear factor I/A)
Species: Mus musculus
Database: ChIP-Atlas target genes
Method: ChIP-seq peaks within 1 kb of the transcription start site, averaged over public experiments; at most 1,000 genes are listed

Genes ranked by mean peak score (1000):
Tef, Pgp, Gstm7, Tsc22d4, Oasl1, Sfswap, Pepf, Tor1aip2, Tor1aip1, Hjurp, A730008H23Rik, Eef2, Nrep, Tspan3, Cldn12, Crebl2, Snrnp35, Tbcb, Polr2i, Itm2b, Bahcc1, Stard9, Nudcd1, Eny2, St3gal5,
Aanat, Bcl2l13, Aldh4a1, Pik3r3, Kdm1a, Alas1, Trp53inp1, Dhrs13, Vdac3, Cmpk2, Hes6, Adora2b, Mrpl34, Abhd8, Prkaa1, Zfp933, Aym1, Ttyh3, Zbtb40, Rab8a, Vim, Hk1, Ccdc85c, Commd5, Elavl2,
Zkscan17, Dck, Akirin1, Trim9, Vwa7, Abcb4, Cfap20, Hrh1, Gatb, Cs, Pcdh10, Pgf, Mrpl23, Acat1, Kcnh2, Dzip3, Cip2a, Scrn3, Cirsr, Egr1, Mvd, Nup50, Fam32a, Atad2, Mycbp2,
Zer1, Pvalb, Glipr2, Plat, Ubash3b, Rab6a, Gpr137c, Tacr1, Pipox, Zfp768, Nfia, 1600014C23Rik, Cnot6, Nup210, Usp36, Ube2j2, Nr2c2, Cyp4f16, Tra2b, Txndc16, Ntsr2, Hdac2, Ift46, Il1r1, 3300002I08Rik,
Rbm15b, Nwd1, Zfp120, Nphp3, Atxn1l, Dnmt3a, Pold2, Ghrh, Styxl1, Mdh2, Trpm3, Denr, Ltbp3, Hey1, Ptbp1, Msra, 1700010I14Rik, Cox5a, Rem2, Cop1, Pnpla7, Mrpl41, Dydc2, Dydc1, Srebf1,
Cdk12, Rbm39, Aacs, Cdc42ep2, Drg1, Hbp1, Dok4, Qrich1, Eci2, Asmt, Wdr77, Atp5pb, Maz, Dtx4, Pop7, Cdc25c, Ube2d3, Pnp, Mapk14, Mgat4a, Tmem176b, Tmem176a, Arf6, Syn3, Creb5,
Sod1, Hspa4, Lsm14b, Lipe, Cacnb1, Spred1, Syf2, Cep72, Zyx, Eva1c, Csf1, Cenpu, C9orf72, Ireb2, Esyt2, BC003965, Mlycd, Cthrc1, Gadd45g, Lmna, Cd302, Syt11, Tusc1, Itpk1, Rorc,
Sdccag8, Cep170, Sall1, Samtor, Rsph1, Psmd5, Scyl3, Nkiras2, Cand1, Cdk1, Mov10, Kif1b, Pbx2, Lgals12, Pwwp2a, Pyroxd2, F8a, Tmem97, Chga, Mob1a, Polr3h, Numa1, Atf7, Cd1d1, Otop3,
Pnkd, Ascc3, Repin1, Cald1, Clic4, Rfesd, Lamp1, Slc35h1, Stxbp4, Cox11, Acoxl, Nhsl3, Lrrc59, Rps19, Arhgef19, Qki, Eif4a3, Selenbp1, Dnajb4, Slc35b4, Frmd4a, Muc20, Nutf2, Micos10, Ip6k2,
Safb2, Safb, Rraga, Brf1, Hmga1b, Hmga1, Mcam, Zkscan2, Tcp11l2, Rttn, Rln1, Flt3l, H3c6, Rab3d, Iba57, Tmtc4, Myd88, Rnpc3, Fubp1, Rps7, Kbtbd11, Epas1, Tent4b, Mtf2, Phactr4,
Lrrc61, Coq9, Ciapin1, Bcam, Wdr82, Gask1a, Wdr95, Tmem39a, Mthfd2l, Bdh1, Elp5, Ctdnep1, Ogfod2, Azin1, Mppe1, Psd3, Akap11, Adamts10, Spdl1, Zswim6, Wdr27, 1600012H06Rik, Mcm7, Gtf3c2, Ap4m1,
Abr, Zbtb8os, Tmco1, Rbbp4, Sstr3, Uhrf2, Zfp653, Polr2m, Zfp1001, Syndig1, Nlrx1, Bloc1s3, Stum, Samhd1, Sft2d2, Gdpd1, Sinhcaf, Ubc, Mms22l, Senp1, Pfkm, Spty2d1, Tns1, Rufy4, Dglucy,
Kmt2a, Lpar5, Nsun3, LOC100861969, Ccdc38, Amdhd1, Crlf3, Matr3, Gprin3, Lims1, Haspin, Shisa2, Adgrg6, Abhd6, Chordc1, Ddx20, Ppm1a, Ssbp2, Crebzf, Faap100, Septin7, Zzz3, Ttc14, Ibtk, Tigar,
Smad5, Zfp846, Snx22, Ccdc9b, Cnpy3, Eif4e, Supt5, Brd10, Bsdc1, Gpr62, Gpr151, Polr1has, Polr1h, Noct, Nfkbia, Kcnip2, Prkacb, Dgke, Nfat5, Micu2, Smim10l1, Uqcc2, Iqsec3, Kat6a, Mat2a,
Slc6a9, Galt, Sspn, Dcaf10, Luc7l2, Dcakd, Rev3l, Hopx, Skil, Psmb2, Nedd4l, Gdi2, Strn3, Herc1, Taf9, Rad17, Nol11, Naa50, Atp6v1a, Ak6, Bckdhb, Abcb6, Get4, Timm22, Macrod1,
Ccdc88c, Cdc5l, Cfap97d1, Zfp442, Ylpm1, Lnpep, Dusp1, Ifi44l, Mapkbp1, Il11ra1, Abtb3, Htr3a, Cyfip2, Mrgpre, Higd1a, Khk, Pja2, Cutc, Cox15, Tnrc18, Amdhd2, Pde12, Crot, Cd2ap, Optc,
Slc29a1, Tom1l2, Drc3, Bltp1, Socs3, Pcm1, Las1l, Slc13a4, Map3k3, Yod1, Ncoa7, Vmp1, Ptrh2, Atg7, Rsrc1, Lrrc45, Cenpx, Epha3, Zfp810, Tmod2, Slc35b1, Klf9, Ercc6l2, Pnrc1, Ppme1,
C2cd3, Mtus2, Adgrb2, Insig1, Asph, Fstl3, Btbd17, Nudt1, Scamp5, Rab11a, Gm30191, Zfp566, Adnp, Utp14a, Ube2i, Plekhg1, Setd7, Slc26a7, Rps29, Cntn4, Btbd10, 9430015G10Rik, Dpy19l1, Dgcr2, Kif15,
1110059G10Rik, Tssk6, Ndufa13, Sec23ip, H3c15, H3c14, Tmem209, Ssmem1, Gm51425, Ttc32, Rbm26, Abhd18, Timm9, 2700049A03Rik, Myef2, Prmt5, Igfbp5, Pck2, Nt5dc2, Ndufv3, Sarnp, Ormdl2, Adamtsl2, Plch2, Eif2b2,
Rpl26, Ipmk, Far1, Mfsd8, Wdsub1, Nup107, Xpnpep1, Xrcc4, Tmem167, Greb1, Tcf25, Lrif1, N4bp2, Selenot, Slc25a16, Pcdhgc3, Dlgap5, Slc15a4, Rpl10a, Ssbp1, Rnaseh2b, Pigz, Phf5a, Aco2, Fth1,
Hey2, Cnot8, Ankrd10, Birc6, Sh2d7, Edrf1, Cyp4f13, Btrc, Rbfox3, H2ac19, H2ac18, Rsph14, Ecrg4, Sbk1, Zfp2, Arf3, Stk38l, Etfdh, 4930579G24Rik, Arfgap2, Utp3, Tmem147, Cdk11b, Mpzl1, Dbr1,
Atf4, Bmal1, Rap2a, Asxl1, Adgrl1, Zbtb3, Coa6, Pole3, 4933430I17Rik, Wbp4, Elf1, Map3k7, Cct8, Ube2d2a, Nup153, Upf1, Il6, Mras, Gstm6, E2f2, Zcwpw2, Azi2, Prpf18, Klrg2, Tex2,
Csrnp2, Cadm1, Abat, Nckap5, Ap4s1, Ccdc88a, Ahctf1, Rnf4, Tars3, Glul, Pspc1, Xxylt1, Pld5, Clip2, Naa35, Mturn, Agrn, Tmem18, Prrc2c, Vwa8, Resf1, Trim65, Rsrc2, Kntc1, Actl10,
Kif21b, Mrps31, Cltc, Zfp579, Atf2, Fcho2, Mthfs, Bhlhe40, Dsel, Rps3a1, Timcc, Rnf180, Phf20l1, H1f2, Kansl1l, Dab2ip, Dhrs7, Spsb1, Pafah2, Otud7b, Smdt1, Rcan1, Riok3, Sfr1, Sdf4,
Phospho1, B3galt6, Icmt, Slirp, Nrp, Alkbh1, Ticam1, Elmod2, Naa10, Gnb2, Wsb1, Nr4a2, Fhip1a, Dock9, Nt5c2, Ccm2, Tex14, B4galt1, Banp, Naa38, Cyb5d1, Ube2n, Smg7, Atf3, Usp37,
Srsf10, Cnot9, Amd2, Amd1, Btbd7, Man2b2, Senp3, Hacl2, Npm1, Dnah6, Sfxn3, Brsk2, Ina, Adamts1, Ddx50, Cipc, Gucy1b1, Brwd1, Eif5, Ccn5, Tarbp2, Slc30a10, Cbx2, Vapa, Trim16,
Pkm, Laptm4a, Hint1, Oxnad1, Dph3, Atg14, Commd1, Prss23, Cep350, Ampd3, Rsph3a, Nfix, Me2, Agl, Aldh3b1, Rassf4, Klhl29, Sik1, Rmnd1, Dcph1, Mthfd2, Usp31, Sfxn5, Pcbd1, Lsm14a,
Tmem106b, Pla2g4b, H4c11, Tnpo2, Eapp, Tmem229a, H4c8, Tbl2, Pou2f1, Smad9, Mob1b, Mis12, Derl2, Rpl12, Lrsam1, Frs2, Ap1ar, Or13d1, Ncoa4, H6pd, Slc2a10, Nudt9, Cxcr4, Stag1, Tpp2,
Mthfsl, Gpr88, Sp1, Mre11a, Ankrd49, Snx15, Septin3, Tmem203, Ndor1, Ankfy1, Tph2, Slc39a7, Rxrb, Imp3, Efcab14, Tubgcp5, Bzw1, Pigo, Cyb5b, Tmem183a, Rela, Gpatch3, Puf60, Cblb, Gatad2b,
Etv5, Upf3a, Sec62, Zfat, Isyna1, 4930453N24Rik, Tmem64, Bmf, Nop14, Grk4, Ddhd2, Prdx1, Nsmce4a, Uspl1, Nyx, Mrtfb, Jarid2, Sipa1l1, Itga5, Rpl37, Kmt5a, Cmtr2, Bscl2, Tssc4, Sdk1,
Rpl7a, Med22, Chfr, Rps28, Ndufa7, Cul5, Or12e9, Chd5, B230219D22Rik, Pkn2, P4ha2, Fut8, Zc3h6, Ubr3, Psat1, Pnpla3, Golm2, Ark2n, Zbtb2, Tasor2, Kazald1, Hapstr1, Lmbrd1, Arhgef25, Csad,
Vac14, Fhip2a, Epg5, Fam131a, Lsm1, Bag4, Xrcc2, Rmnd5a, Actb, Rwdd1, Lemd2, Rc3h2, Cnnm2, Prkcsh, Lrtm2, Odad3, Tfap4, Ndufb3, Hycc2, Sez6l, Kdm3a, Def8, Vps28, Smim12, Trappc2,
Ofd1, Bms1, Patz1, Chac2, Casp2, Pde4dip, Rpn2, Mroh8, Adam22, Zbtb26, Rabgap1, Lrrn3, Fam110a, Ccni, 2010109A12Rik, Fam78b, Apbb1, Zcchc14, Fosl1, Nfib, Cacfd1, Zfp446, Ncapg, Cav1, Sec14l2,
Ap3s2, Por, Faf1, Sf3b2, Ube2g2, Adcy2, U2surp, Rnf43, Trmt2a, Ranbp1, Psme1, Socs2, Ppa2, Atxn1, Ing1, Mpp3, Ino80, Plekha6, Slc39a9, Erh, Gipc1, Pm20d2, Ap1g1, Fignl1, Adss,
Tnpo3, Rad54l, Wdr6, Dars1, Polr2a, Pithd1, Atp6v1e2, Yipf3, Sdhaf3, Polr1c, H1f4, Fdft1, Eif1ad, Banf1, Hnrnph1, Fam76a, Sh3bgrl2, Elapor1, Cfap276, Rbl2, Micos13, Cdkl2, Apba1, Adar, Usp3,
Mysm1, Mcts2, Pak6, Zwilch, Rpl4, Rgs8, Tgif1, Nus1, Mtmr9, Kcnj4, Gramd1b, Kmt2d, Rab1a, Ypel5, Mthfr, Clcn6, Mob4, Mak16, Hdac9, Slc39a6, Fitm2, H4f16, Stom, Nfe2l1, Tspyl1,
Plekha7, Zfp668, Grpel1, Dnajc27, Crocc, Chd9, Tcerg1, Scaf11, Chuk, Pold3, D5Ertd579e, Virma, Net1, Hnrnpab, Atp6v1c1, Taf8, Slc46a3, Rps15a, Fam171b, Snx17, Otud4, Lsm6, Eif2b4, Fabp7, Bcl7c,
Smarcd2, Slc48a1, Zfp286, Ttc8, Sertad1, Fmn2, Dguok, Cbfa2t3, Zhx3, Stard4, Slc12a6, Tas1r1, Nol9, Dtwd2, Slc33a1, Cd248, Acad12, Med18, Cct5, Atpsckmt, Usp47, Pknox1, Suco, Slc37a1, Neurog1,
Zfp46, Rab40c, Prepl, Nipsnap2, Camkmt, Tango6, Gramd4, Fancc, Stk39, Pfn2, Ptgds, Klf3, Foxp2, Prep, Ezh2, Cyp2j13, Rcbtb2, Dab1, Tnfaip3, Ak1, Taco1, Slc35d1, Gdpd2, Fmo1, BC029722,
Ppp4r3b, Vash2, Polr3a, Naa25, Hexim2, Vps26c, Gpm6a, E4f1, Cd55b, Tab1, Gnas, Gorasp2, Cdh22, Upf2, Bbs2, Vps29, Rad9b, Kat6b, Zfp87, Max, Hlcs, Fbxo5, Pgrmc2, Haus5, Zswim7
